# terminal bouton

Organism: Gallus gallus
Source: Gene Ontology annotations
Aspect: cellular component
Evidence codes: IBA biological aspect of ancestor; IEA electronic annotation

Terminal inflated portion of the axon, containing the specialized apparatus necessary to release neurotransmitters. The axon terminus is considered to be the whole region of thickening and the terminal bouton is a specialized region of it.

Genes annotated directly (5):
- OPHN1 (oligophrenin 1): is active in, IBA | located in, IEA
- AP3D1 (adaptor related protein complex 3 delta 1 subunit): is active in, IBA | located in, IEA
- NTRK2 (neurotrophic receptor tyrosine kinase 2): located in, IEA
- PRSS12 (serine protease 12): located in, IEA
- RAB3A (RAB3A, member RAS oncogene family): located in, IEA

Genes annotated directly: is active in, IBA (13):
LOC415414, CPLX1, CPLX4, NAPB, CPLX3, UNC13A, CPLX2, CALB1, SLC18A3, LOC769223, SLC18A2, A0A8V0Z2H4, A0A8V0Y343

Identifier: GO:0043195
Synonyms: bouton; presynaptic bouton; synaptic bouton; terminal button
Parent terms: is a presynapse; part of axon terminus
